# ESR1 (estrogen receptor 1)

Organism: Homo sapiens
Source: ChEA3 tissue library, prostate
Content: genes co-expressed with the factor in samples of this tissue

Co-expressed genes (300):
MEIS1 TCF4 SULF1 JAM2 NHSL2 PDE5A RUNX1T1 PRRX1 PPP1R12B RBPMS GPRASP1 SYNE1 LDLRAD4 BOC TSHZ2 LAMA4 WFDC1 SYNPO2 ITGA11 SFRP1 COL14A1 KCNMB1 EDNRA MOXD1 LPP
CLIP3 DMD ITGA1 TNS1 FILIP1L BNC2 MXRA5 TACC1 LHFPL6 SVEP1 PBX1 SLC8A1 TTLL3 ARID1B SORBS2 SSC5D IRAG1 SORBS1 CCDC80 MYLK ZBTB20 PCSK7 NFASC ABCA8 AOPEP
NTRK2 COL4A3 PGR ANGPTL2 COL15A1 ZEB1 PNISR PARVA FMNL3 CFLAR KIAA1755 PDGFRB CCN2 PARD3B BMP2KL TRIM38 GREM1 FREM1 CPED1 SETBP1 MAPK10 DIO2 CARINH CSRP1 TRIM56
CYBRD1 ZMAT1 GTF2IRD2B PCDH10 POLR2J3 ECM2 ATXN1 HIC1 COL4A4 STARD9 ZEB2 RORA ZNF814 SYTL4 PALLD TMEM130 DACT1 ABI2 FBLN5 TRANK1 TPM1 XAF1 UACA AHI1 SLC2A3
PLA2R1 NXPH3 MGP EBF1 MYO1F SPARCL1 C1S TIMP3 CALD1 GTF2IRD2 CEP68 SHROOM4 PHLDB1 BAZ2B ELN N4BP2L2 AEBP1 RBMS3 HSPB6 PREX2 CACNA1C LRCH3 SFRP4 AP000347.2 KDM5D
FIBIN PIEZO2 GSTM2 ADAM33 PLEKHH2 ACTA2 COL8A1 FBXO32 SLIT2 MATN2 MPDZ ZNF875 GPM6B ADCY2 MSRB3 FBLN1 ALDH1A2 ANKRD36 DAB2 CARD8 GSN N4BP2L1 WDR27 ADAM28 ARMCX4
IGFBP5 NPIPB4 FOSB ANKRD44 ENOSF1 PLXDC1 APOL4 AC009060.1 ITIH5 HLA-DOA ZNF767P RP11-124L9.2 PRELP OGN PCDH18 NKTR NPIPB5 DCN DAAM2 ZNF224 FNBP1 KANK1 REV3L CNN1 MYH11
DDX17 ACACB SECISBP2 TIMP2 TAGLN TNRC6C PLEKHG2 PHYKPL LRRC37A3 RP11-188C12.2 RASSF2 ADAM22 ADGRA2 EZH1 BCL2 ANK2 HLA-DQA1 SLC25A27 EGR1 SMARCA2 ECHDC2 RASGEF1B CRISPLD2 KALRN DENND2B
DLC1 ENTPD1 EYA1 SPDYE16 ATXN3 DDX3P1 MPPED2 ADCY4 A2M CC2D2A ZNF423 THADA ZNF662 FAT4 NR2F2 GPRIN3 AL136097.1 HHIP WIPF1 BRD10 CRY2 DIPK2B AC073333.1 C1QTNF7 PAPPA
SMG6 RP11-33B1.1 CIITA WTIP PTGIS RUFY3 ANKRD12 CSPG4P12 NLRP1 PLEKHA5 SOBP MAGI2 TNRC6B ZNF333 KANK2 UBAP1L MASP1 FRMD4A TCF7 CD302 C2CD3 MYOCD KMT2E COL6A3 AKNA
ALPK1 GABBR1 SMAD2 SHPRH CD93 RBFOX2 HOOK3 PDLIM3 ANTXR1 ITGA8 PID1 SNED1 MECP2 TCF21 CHD9 CATSPER2 C3orf70 PLAGL1 ABCA6 SPATA31G1 NKD1 RNF150 GARNL3 TNRC6A TNXB
VSTM4 CBX7 FBN1 ACAP1 MBD5 ADCY5 FBXL7 HLF ZFP36 FARP1 PDGFRA TIAM2 APOL6 LIMS2 MMP2 ICA1L ZNF483 ELMO1 LRRN3 CRMP1 ZBTB4 LRRTM2 SLC27A1 EYA4 GOLGA8N
